chemical compound accumulation: increased (manganese(2+))
Saccharomyces cerevisiae S288C, Saccharomyces Genome Database phenotype annotations

Parent terms: is a chemical compound accumulation: increased

Genes whose perturbation gives this phenotype (3):
- PMR1 (Ca(2+)/Mn(2+)-transporting P-type ATPase PMR1): null, homozygous diploid, low-metal minimal medium PMID:30678234
- SMF1 (divalent metal ion transporter SMF1): overexpression, classical genetics PMID:8643535
- SMF2 (divalent metal ion transporter SMF2): null, classical genetics, YPD supplemented with MnCl2 (15 - 25 uM) PMID:12923174
